Organism: Homo sapiens
Source: DSigDB
Evidence: PubChem bioassay activity

Targets (1):
- GMNN (geminin DNA replication inhibitor): Potency 0.0042 uM

Compound: Velcade(Bortezomib)
